Structure: hindlimb pre-cartilage condensation
Species: Mus musculus
Database: Alliance of Genome Resources curated wild-type expression
Identifier: EMAPA:32638
Parent terms: is a limb pre-cartilage condensation; part of hindlimb mesenchyme
Child terms with annotated genes: femur pre-cartilage condensation (11); tibia-fibula pre-cartilage condensation (20); patella pre-cartilage condensation (3); foot pre-cartilage condensation (35)
Aspect: anatomical structure

Genes expressed here (42):
- Acan (aggrecan): (TS20, RT-PCR) PMID:19272164
- Bmp7 (bone morphogenetic protein 7): (TS20, RNA in situ) PMID:8792608
- Bmp8a (bone morphogenetic protein 8a): (TS20, RT-PCR) PMID:19272164
- Cd200 (CD200 molecule): (TS21, immunohistochemistry) PMID:20200945
- Cd24a (CD24a antigen): (TS21, immunohistochemistry) PMID:20200945
- Cdh2 (cadherin 2): (TS20, RT-PCR) PMID:19272164
- Col2a1 (collagen, type II, alpha 1): (TS20, immunohistochemistry) PMID:28059449; (TS20, immunohistochemistry) PMID:31591237; 7 more
- Comp (cartilage oligomeric matrix protein): (TS20, RT-PCR) PMID:19272164
- Dcx (doublecortin): (TS20, knock-in reporter) PMID:21162077
- Fgfr4 (fibroblast growth factor receptor 4): (TS20, RT-PCR) PMID:19272164
- Foxa3 (forkhead box A3): (TS20, RT-PCR) PMID:19272164
- Gdf5 (growth differentiation factor 5): (TS20, RT-PCR) PMID:19272164; (TS20, RNA in situ) PMID:14613311
- Gli1 (GLI-Kruppel family member GLI1): (TS20, RNA in situ) PMID:11472848
- Gli2 (GLI-Kruppel family member GLI2): (TS20, RNA in situ) PMID:11472848
- Gli3 (GLI-Kruppel family member GLI3): (TS20, RNA in situ) PMID:9152009
- Hapln1 (hyaluronan and proteoglycan link protein 1): (TS20, RT-PCR) PMID:19272164
- Hoxd11 (homeobox D11): (TS20, RNA in situ) PMID:22708793
- Hoxd12 (homeobox D12): (TS20, RNA in situ) PMID:22708793
- Id1 (inhibitor of DNA binding 1, HLH protein): (TS20, RNA in situ) PMID:8922523
- Id2 (inhibitor of DNA binding 2): (TS20, RNA in situ) PMID:8922523
- Id3 (inhibitor of DNA binding 3): (TS20, RNA in situ) PMID:8922523
- Klf2 (Kruppel-like transcription factor 2 (lung)): (TS20, RT-PCR) PMID:19272164
- Klf4 (Kruppel-like transcription factor 4 (gut)): (TS20, RT-PCR) PMID:19272164
- Nedd4 (neural precursor cell expressed, developmentally down-regulated 4): (TS21, RNA in situ) PMID:10842081
- Nfatc1 (nuclear factor of activated T cells, cytoplasmic, calcineurin dependent 1): (TS21, RNA in situ) PMID:31591237; (TS20, RNA in situ) PMID:31591237
- Nkx3-2 (NK3 homeobox 2): (TS20, RNA in situ) PMID:9256352
- P3h1 (prolyl 3-hydroxylase 1): (TS20, RNA in situ) PMID:18798549; (TS20, RNA in situ) PMID:19272164; 1 more
- Plagl1 (pleiomorphic adenoma gene-like 1): (TS20, RNA in situ) PMID:11578877
- Prickle1 (prickle planar cell polarity protein 1): (TS20, RNA in situ) PMID:14516664
- Ptch1 (patched 1): (TS20, RNA in situ) PMID:11118883; (TS20, RNA in situ) PMID:9152009
- Pthlh (parathyroid hormone-like peptide): (TS20, RNA in situ) PMID:8840192
- Rarg (retinoic acid receptor, gamma): (TS20, RNA in situ) PMID:2556642
- Runx2 (runt related transcription factor 2): (TS20, knock-in reporter) PMID:10072783; (TS20, RNA in situ) PMID:9182762; 1 more
- Smoc1 (SPARC related modular calcium binding 1): (TS20, RNA in situ) PMID:21194678
- Snai1 (snail family zinc finger 1): (TS20, RNA in situ) PMID:1483390
- Sox11 (SRY (sex determining region Y)-box 11): (TS20, RT-PCR) PMID:19272164; (TS20, RNA in situ) PMID:19272164
- Sox5 (SRY (sex determining region Y)-box 5): (TS20, RNA in situ) PMID:9755172
- Sox6 (SRY (sex determining region Y)-box 6): (TS20, RNA in situ) PMID:9755172
- Sox9 (SRY (sex determining region Y)-box 9): (TS20, immunohistochemistry) PMID:28059449; (TS20, RNA in situ) PMID:22708793; 4 more
- Tbx2 (T-box 2): (TS20, RNA in situ) PMID:23633963
- Trps1 (transcriptional repressor GATA binding 1): (TS20, RNA in situ) PMID:14516672
- Trpv4 (transient receptor potential cation channel, subfamily V, member 4): (TS20, RT-PCR) PMID:19272164

Further genes annotated to more specific terms (49):
Robo1, Cnmd, Ihh, Col1a2, Bicc1, Runx1, Hoxa11, Ltbp3, Irx1, Mmp2, Met, Igf2, Hmgb1, Fgfr1, Fancc, Fgfr2, Lmx1b, Tsc22d1, Ets2, Ror2, Erg, Boc, Ccn1, Smad1, Hoxc10,
Fam181b, Wnt11, Matn1, Igf1r, Spred2, Cyp26b1, Ccn2, Extl1, Smad5, Irx2, Mepe, Timp2, Cdon, Igfbp5, Foxc1, Gas1, Papss2, Myb, Hspg2, Adamts15, Mmp14, Fgf18, Rara, Clec10a
